# Dolichocephaly

Organism: Homo sapiens
Source: Human Phenotype Ontology gene annotations

An abnormality of skull shape characterized by a increased anterior-posterior diameter, i.e., an increased antero-posterior dimension of the skull. Cephalic index less than 76%. Alternatively, an apparently increased antero-posterior length of the head compared to width. Often due to premature closure of the sagittal suture.

Genes with this phenotype in their diseases (211):
- ADH5 (alcohol dehydrogenase 5 (class III), chi polypeptide): AMED syndrome, digenic (OMIM:619151, 1/7)
- AHDC1: AHDC1-related intellectual disability - obstructive sleep apnea - mild dysmorphism syndrome (OMIM:615829, 1/1)
- AKT1: Proteus syndrome (ORPHA:744, frequent); Proteus syndrome (OMIM:176920)
- ALDH3A2: Sjögren-Larsson syndrome (ORPHA:816, very rare)
- ALPL: childhood hypophosphatasia (OMIM:241510)
- ALX4: Non-syndromic sagittal craniosynostosis (ORPHA:35093, very frequent)
- APC2: Sotos syndrome (ORPHA:821, frequent); intellectual developmental disorder, autosomal recessive 74 (OMIM:617169, 1/1)
- ARSB: mucopolysaccharidosis type 6 (OMIM:253200)
- ASH1L: intellectual developmental disorder, autosomal dominant 52 (OMIM:617796, 1/5)
- ASXL3: Bainbridge-Ropers syndrome (ORPHA:352577, occasional)
- ATP6V1B2: Autosomal dominant deafness-onychodystrophy syndrome (ORPHA:79499, occasional)
- ATRX: intellectual disability-hypotonic facies syndrome, X-linked, 1 (OMIM:309580)
- BGN: Meester-Loeys syndrome (OMIM:300989, 4/7)
- BICRA: Coffin-Siris syndrome 12 (OMIM:619325, 1/12)
- BLM: Bloom syndrome (OMIM:210900)
- BRAF: cardiofaciocutaneous syndrome 1 (OMIM:115150, 5/17); LEOPARD syndrome 3 (OMIM:613707, 1/1); Noonan syndrome 7 (OMIM:613706)
- BRCA1 (BRCA1 DNA repair associated): Fanconi anemia (ORPHA:84, occasional)
- BRCA2: Fanconi anemia (ORPHA:84, occasional)
- BRIP1: Fanconi anemia (ORPHA:84, occasional)
- CCDC8: 3M syndrome (ORPHA:2616, frequent); 3M syndrome 3 (OMIM:614205, 2/6)
- CDC42BPB: Chilton-Okur-Chung neurodevelopmental syndrome (OMIM:619841, 1/14)
- CEP57: mosaic variegated aneuploidy syndrome 2 (OMIM:614114, 1/1)
- CHRNG: Autosomal recessive multiple pterygium syndrome (ORPHA:2990, occasional)
- CILK1: endocrine-cerebro-osteodysplasia syndrome (OMIM:612651, 3/6); Cranioectodermal dysplasia 6 (OMIM:621337, 4/5)
- CITED2: Tetralogy of Fallot (ORPHA:3303, frequent)
- CNOT3: intellectual developmental disorder with speech delay, autism, and dysmorphic facies (OMIM:618672, 2/16)
- CNTN1: Compton-North congenital myopathy (OMIM:612540)
- CNTNAP1: congenital hypomyelinating neuropathy 3 (OMIM:618186)
- COL5A1: Multifocal Fibromuscular Dysplasia (OMIM:619329, 2/6)
- CPLX1: Wolf-Hirschhorn syndrome (ORPHA:280, very frequent)
- CTBP1: Wolf-Hirschhorn syndrome (ORPHA:280, very frequent)
- CUL7: 3M syndrome (ORPHA:2616, frequent); 3M syndrome 1 (OMIM:273750, 2/2)
- DHCR24: desmosterolosis (OMIM:602398, 2/10)
- DIS3L2: Perlman syndrome (ORPHA:2849, occasional)
- DLX3: Tricho-dento-osseous syndrome (ORPHA:3352, frequent); tricho-dento-osseous syndrome (OMIM:190320)
- DMXL2: developmental and epileptic encephalopathy, 81 (OMIM:618663, 2/6)
- DYM: Smith-McCort dysplasia 1 (OMIM:607326)
- EBF3: hypotonia, ataxia, and delayed development syndrome (OMIM:617330, 1/8)
- EMILIN1: arterial tortuosity-bone fragility syndrome (OMIM:620908, 3/6)
- ERCC4: Fanconi anemia (ORPHA:84, occasional)
- ERI1: spondyloepimetaphyseal dysplasia, Guo-Campeau type (OMIM:620663, 1/1)
- ERMARD: 6q terminal deletion syndrome (ORPHA:75857, occasional)
- EXOC6B: spondyloepimetaphyseal dysplasia with joint laxity, type 3 (OMIM:618395)
- FAAP100: Fanconi anemia (ORPHA:84, occasional)
- FAM177A1: neurodevelopmental disorder with white matter abnormalities and gait disturbance (OMIM:621152, 3/8)
- FANCA: Fanconi anemia (ORPHA:84, occasional)
- FANCB: Fanconi anemia (ORPHA:84, occasional)
- FANCC: Fanconi anemia (ORPHA:84, occasional)
- FANCD2: Fanconi anemia (ORPHA:84, occasional)
- FANCE: Fanconi anemia (ORPHA:84, occasional)
- FANCF: Fanconi anemia (ORPHA:84, occasional)
- FANCG: Fanconi anemia (ORPHA:84, occasional)
- FANCI: Fanconi anemia (ORPHA:84, occasional)
- FANCL: Fanconi anemia (ORPHA:84, occasional)
- FANCM: Fanconi anemia (ORPHA:84, occasional)
- FBN1: Shprintzen-Goldberg syndrome (ORPHA:2462, very frequent); Neonatal Marfan syndrome (ORPHA:284979, very frequent); Marfan syndrome (OMIM:154700, 36/53)
- FBN2: congenital contractural arachnodactyly (OMIM:121050)
- FGF9: multiple synostoses syndrome 3 (OMIM:612961, very rare)
- FGFR2: familial scaphocephaly syndrome, McGillivray type (OMIM:609579); Familial scaphocephaly syndrome, McGillivray type (ORPHA:168624, frequent); Cutis gyrata-acanthosis nigricans-craniosynostosis syndrome (ORPHA:1555, very frequent)
- FIG4: Yunis-Varon syndrome (ORPHA:3472, frequent); Yunis-Varon syndrome (OMIM:216340)
- FKTN: Congenital muscular dystrophy, Fukuyama type (ORPHA:272, occasional)
- FLT4: Tetralogy of Fallot (ORPHA:3303, frequent)
- GATA4: Tetralogy of Fallot (ORPHA:3303, frequent)
- GATA5: Tetralogy of Fallot (ORPHA:3303, frequent)
- GATA6: Tetralogy of Fallot (ORPHA:3303, frequent)
- GCSH: multiple mitochondrial dysfunctions syndrome 7 (OMIM:620423, 1/1)
- GDF1: Tetralogy of Fallot (ORPHA:3303, frequent)
- GJA5: Tetralogy of Fallot (ORPHA:3303, frequent)
- GLI3: Greig cephalopolysyndactyly syndrome (OMIM:175700)
- GNB2: neurodevelopmental disorder with hypotonia and dysmorphic facies (OMIM:619503, 1/1)
- H3-3B: Bryant-Li-Bhoj neurodevelopmental syndrome 2 (OMIM:619721, 2/13)
- HERC2: Prader-Willi syndrome (OMIM:176270)
- HGSNAT: mucopolysaccharidosis type 3C (OMIM:252930)
- HNRNPK: Au-Kline syndrome (OMIM:616580)
- HSD17B4: d-bifunctional protein deficiency (OMIM:261515)
- IDS: mucopolysaccharidosis type 2 (OMIM:309900)
- IDUA: Hurler syndrome (ORPHA:93473, frequent)
- IFT122: Cranioectodermal dysplasia (ORPHA:1515, very frequent); cranioectodermal dysplasia 1 (OMIM:218330, 12/13)
- IFT140: Cranioectodermal dysplasia 5 (OMIM:621180, 3/6)
- IFT43 (intraflagellar transport 43): Cranioectodermal dysplasia (ORPHA:1515, very frequent); cranioectodermal dysplasia 3 (OMIM:614099, occasional); short-rib thoracic dysplasia 18 with polydactyly (OMIM:617866, 1/2)
- IFT52: Cranioectodermal dysplasia (ORPHA:1515, very frequent); short-rib thoracic dysplasia 16 with or without polydactyly (OMIM:617102, 1/1)
- IFT81: short-rib thoracic dysplasia 19 with or without polydactyly (OMIM:617895, 2/2)
- IL11RA: craniosynostosis and dental anomalies (OMIM:614188, occasional)
- INPPL1: Schneckenbecken dysplasia (ORPHA:3144, frequent)
- INTS1: neurodevelopmental disorder with cataracts, poor growth, and dysmorphic facies (OMIM:618571, 3/3)
- IPO8: VISS syndrome (OMIM:619472, 5/7)
- ITCH: syndromic multisystem autoimmune disease due to ITCH deficiency (OMIM:613385); Syndromic multisystem autoimmune disease due to Itch deficiency (ORPHA:228426, occasional)
- JAG1: Tetralogy of Fallot (ORPHA:3303, frequent)
- KATNB1: Lissencephaly syndrome, Norman-Roberts type (ORPHA:89844, occasional)
- KCNH1: Zimmermann-Laband syndrome 1 (OMIM:135500, 1/6)
- KCNK9: Birk-Barel syndrome (ORPHA:166108, frequent)
- KDM5B: intellectual developmental disorder, autosomal recessive 65 (OMIM:618109, 1/3)
- KDM6B: neurodevelopmental disorder with coarse facies and mild distal skeletal abnormalities (OMIM:618505, 2/13)
- KDR: Tetralogy of Fallot (ORPHA:3303, frequent)
- KMT2A: Wiedemann-Steiner syndrome (ORPHA:319182, occasional)
- KMT2D: choanal atresia-athelia-hypothyroidism-delayed puberty-short stature syndrome (OMIM:620186, 1/9)
- KMT2E: O'Donnell-Luria-Rodan syndrome (OMIM:618512)
- KPTN: macrocephaly-developmental delay syndrome (OMIM:615637)
- KRAS: cardiofaciocutaneous syndrome 1 (OMIM:115150, 5/17); Noonan syndrome 3 (OMIM:609942, 1/2)
- LETM1: Wolf-Hirschhorn syndrome (ORPHA:280, very frequent)
- LGI1: developmental and epileptic encephalopathy 121 (OMIM:621475, 1/6)
- LTBP4: cutis laxa with severe pulmonary, gastrointestinal and urinary anomalies (OMIM:613177, 1/4)
- MAD2L2: Fanconi anemia (ORPHA:84, occasional)
- MADD: neurodevelopmental disorder with dysmorphic facies, impaired speech, and hypotonia (OMIM:619005, 2/9)
- MAGEL2: Prader-Willi syndrome (OMIM:176270)
- MAN1B1: MAN1B1-CDG (ORPHA:397941, occasional); Rafiq syndrome (OMIM:614202, 7/20)
- MAP2K1: cardiofaciocutaneous syndrome 1 (OMIM:115150, 5/17)
- MAP2K2: cardiofaciocutaneous syndrome 1 (OMIM:115150, 5/17)
- MDGA2: developmental and epileptic encephalopathy 122 (OMIM:621608, 2/8)
- MGAT2: MGAT2-CDG (ORPHA:79329, occasional)
- MKRN3: Prader-Willi syndrome (OMIM:176270)
- MKRN3-AS1: Prader-Willi syndrome (OMIM:176270)
- MN1: CEBALID syndrome (OMIM:618774, 12/13)
- MSL3: Basilicata-Akhtar syndrome (OMIM:301032, 1/16)
- MTM1: X-linked centronuclear myopathy (ORPHA:596, occasional); X-linked myotubular myopathy (OMIM:310400)
- MVK: mevalonic aciduria (OMIM:610377); Mevalonic aciduria (ORPHA:29, very frequent)
- MYH3: Autosomal recessive multiple pterygium syndrome (ORPHA:2990, occasional)
- NAA20: intellectual developmental disorder, autosomal recessive 73 (OMIM:619717, 1/5)
- NDE1: Lissencephaly syndrome, Norman-Roberts type (ORPHA:89844, occasional)
- NEDD4L: periventricular nodular heterotopia 7 (OMIM:617201, 1/7)
- NELFA: Wolf-Hirschhorn syndrome (ORPHA:280, very frequent)
- NFIX: Marshall-Smith syndrome (OMIM:602535, 1/2)
- NKX2-5: Tetralogy of Fallot (ORPHA:3303, frequent)
- NKX2-6: Tetralogy of Fallot (ORPHA:3303, frequent)
- NOTCH2: Hajdu-Cheney syndrome (ORPHA:955, frequent)
- NOTCH3: autosomal recessive cerebral arteriopathy with subcortical infarcts and leukoencephalopathy 1 (OMIM:621295, 1/16); lateral meningocele syndrome (OMIM:130720); Lateral meningocele syndrome (ORPHA:2789, very frequent)
- NPAP1: Prader-Willi syndrome (OMIM:176270)
- NPR2: Acromesomelic dysplasia, Maroteaux type (ORPHA:40, frequent)
- NSD1 (nuclear receptor binding SET domain protein 1): Sotos syndrome (ORPHA:821, frequent); Sotos syndrome (OMIM:117550, 1/1)
- NSD2 (nuclear receptor binding SET domain protein 2): Wolf-Hirschhorn syndrome (ORPHA:280, very frequent)
- OBSL1: 3M syndrome (ORPHA:2616, frequent); 3M syndrome 2 (OMIM:612921, 7/8)
- OFD1: orofaciodigital syndrome I (OMIM:311200, 1/6)
- ORC4: Meier-Gorlin syndrome 2 (OMIM:613800)
- PALB2: Fanconi anemia (ORPHA:84, occasional)
- PCDHGC4: neurodevelopmental disorder with poor growth and skeletal anomalies (OMIM:619880, 1/19)
- PEX1: Neonatal adrenoleukodystrophy (ORPHA:44, very frequent)
- PEX10 (peroxisomal biogenesis factor 10): Neonatal adrenoleukodystrophy (ORPHA:44, very frequent)
- PEX11B: Neonatal adrenoleukodystrophy (ORPHA:44, very frequent)
- PEX12: Neonatal adrenoleukodystrophy (ORPHA:44, very frequent)
- PEX13: Neonatal adrenoleukodystrophy (ORPHA:44, very frequent)
- PEX14: Neonatal adrenoleukodystrophy (ORPHA:44, very frequent); peroxisome biogenesis disorder 13A (Zellweger) (OMIM:614887, 1/1)
- PEX16: Neonatal adrenoleukodystrophy (ORPHA:44, very frequent)
- PEX19: Neonatal adrenoleukodystrophy (ORPHA:44, very frequent)
- PEX2: Neonatal adrenoleukodystrophy (ORPHA:44, very frequent)
- PEX26: Neonatal adrenoleukodystrophy (ORPHA:44, very frequent)
- PEX3: Neonatal adrenoleukodystrophy (ORPHA:44, very frequent)
- PEX5: peroxisome biogenesis disorder 2A (Zellweger) (OMIM:214110); peroxisome biogenesis disorder 2B (OMIM:202370); Neonatal adrenoleukodystrophy (ORPHA:44, very frequent)
- PEX6: Neonatal adrenoleukodystrophy (ORPHA:44, very frequent)
- PI4KA: polymicrogyria, perisylvian, with cerebellar hypoplasia and arthrogryposis (OMIM:616531, 2/3); Gastrointestinal Defects and Immunodeficiency Syndrome 2 (OMIM:619708, 2/14)
- PIGG (phosphatidylinositol glycan anchor biosynthesis class G (EMM blood group)): Wolf-Hirschhorn syndrome (ORPHA:280, very frequent)
- PPP2R5C: Houge-Janssens syndrome 4 (OMIM:621185, 2/24)
- PPP2R5D: Houge-Janssens syndrome type 1 (ORPHA:457279, very rare)
- PREPL (prolyl endopeptidase like): Hypotonia-cystinuria syndrome (ORPHA:163690, very frequent)
- PRPS1: X-linked intellectual disability-limb spasticity-retinal dystrophy-arginine vasopressin deficiency (ORPHA:423479, frequent)
- PSMC1: neurodevelopmental disorder with poor growth, spastic tetraplegia, and hearing loss (OMIM:620071, 3/3)
- PTBP1: STAD syndrome (OMIM:621495, 1/1)
- PTEN: Proteus-like syndrome (ORPHA:2969, occasional); Bannayan-Riley-Ruvalcaba syndrome (ORPHA:109, occasional)
- PTH1R: Eiken syndrome (OMIM:600002, 2/2)
- PWAR1: Prader-Willi syndrome (OMIM:176270)
- PWRN1: Prader-Willi syndrome (OMIM:176270)
- RAB39B: intellectual developmental disorder, X-linked 72 (OMIM:300271)
- RAD51 (RAD51 recombinase): Fanconi anemia (ORPHA:84, occasional)
- RAD51C: Fanconi anemia (ORPHA:84, occasional)
- RAF1: LEOPARD syndrome 2 (OMIM:611554); Noonan syndrome 5 (OMIM:611553, 12/22)
- RELN (reelin): Lissencephaly syndrome, Norman-Roberts type (ORPHA:89844, occasional)
- RFWD3: Fanconi anemia (ORPHA:84, occasional)
- RFX7: intellectual developmental disorder, autosomal dominant 71, with behavioral abnormalities (OMIM:620330, 1/14)
- RHOBTB2: developmental and epileptic encephalopathy, 64 (OMIM:618004, 1/10)
- RNU4ATAC (RNA, U4atac small nuclear): Microcephalic osteodysplastic primordial dwarfism types I and III (ORPHA:2636, frequent)
- RPL10: X-linked intellectual disability-cerebellar hypoplasia-spondylo-epiphyseal dysplasia syndrome (ORPHA:459070, occasional); intellectual developmental disorder, X-linked, syndromic 35 (OMIM:300998, 3/4)
- RUSC2: intellectual developmental disorder, autosomal recessive 61 (OMIM:617773, 1/3)
- RYR1: Benign Samaritan congenital myopathy (ORPHA:324581, occasional)
- SCNM1: orofaciodigital syndrome 19 (OMIM:620107, 1/4)
- SCO2: cardioencephalomyopathy, fatal infantile, due to cytochrome c oxidase deficiency 1 (OMIM:604377, 1/3)
- SGSM3: autosomal recessive intellectual developmental disorder 84 (OMIM:620401, 1/2)
- SHANK3: Phelan-McDermid syndrome (OMIM:606232, 13/42)
- SKI: Shprintzen-Goldberg syndrome (ORPHA:2462, very frequent); Shprintzen-Goldberg syndrome (OMIM:182212, 28/37)
- SLC35D1: Schneckenbecken dysplasia (ORPHA:3144, frequent)
- SLC3A1: Hypotonia-cystinuria syndrome (ORPHA:163690, very frequent)
- SLC6A9 (solute carrier family 6 member 9): atypical glycine encephalopathy (OMIM:617301)
- SLX4: Fanconi anemia (ORPHA:84, occasional)
- SMAD2: Loeys-Dietz syndrome 6 (OMIM:619656, 3/11)
- SMAD3: aneurysm-osteoarthritis syndrome (OMIM:613795, 9/28)
- SNAP29: CEDNIK syndrome (ORPHA:66631, occasional)
- SNHG14: Prader-Willi syndrome (OMIM:176270)
- SNORD115-1: Prader-Willi syndrome (OMIM:176270)
- SNORD116-1: Prader-Willi syndrome (OMIM:176270)
- SPOUT1: neurodevelopmental disorder with poor growth, seizures, and brain abnormalities (OMIM:621154, 2/2)
- SPTBN1: developmental delay, impaired speech, and behavioral abnormalities (OMIM:619475, 3/29)
- SUPT16H: neurodevelopmental disorder with dysmorphic facies and thin corpus callosum (OMIM:619480, 1/5)
- TBC1D7: macrocephaly/megalencephaly syndrome, autosomal recessive (OMIM:248000, 2/2); Isolated megalencephaly (ORPHA:2477, very frequent)
- TBX1: Tetralogy of Fallot (ORPHA:3303, frequent)
- TBX5: Holt-Oram syndrome (OMIM:142900, 1/1)
- TFAP2A: branchiooculofacial syndrome (OMIM:113620); Branchio-oculo-facial syndrome (ORPHA:1297, frequent)
- TGFB2 (transforming growth factor beta 2): Loeys-Dietz syndrome 4 (OMIM:614816, 1/3)
- TGFB3: Rienhoff syndrome (OMIM:615582, 3/43)
- TMEM216: Joubert syndrome 2 (OMIM:608091, 6/13)
- TMEM53: craniotubular dysplasia, Ikegawa type (OMIM:619727, 4/5)
- TRAIP: Seckel syndrome 9 (OMIM:616777, 2/3)
- TRIM37: mulibrey nanism (OMIM:253250)
- TRIP12: Clark-Baraitser syndrome (OMIM:617752, 1/9)
- TWIST1: TWIST1-related craniosynostosis (OMIM:123100); Non-syndromic sagittal craniosynostosis (ORPHA:35093, very frequent)
- UBE2T: Fanconi anemia (ORPHA:84, occasional)
- VAC14: Yunis-Varon syndrome (ORPHA:3472, frequent)
- VDR: Hypocalcemic vitamin D-resistant rickets (ORPHA:93160, frequent)
- WDR19: Cranioectodermal dysplasia (ORPHA:1515, very frequent)
- WDR35 (WD repeat domain 35): cranioectodermal dysplasia 2 (OMIM:613610, 2/2); Cranioectodermal dysplasia (ORPHA:1515, very frequent); short-rib thoracic dysplasia 7 with or without polydactyly (OMIM:614091)
- XRCC2: Fanconi anemia (ORPHA:84, occasional)
- YY1: Gabriele-de Vries syndrome (ORPHA:506358, occasional); Gabriele de Vries syndrome (OMIM:617557, 1/7)
- ZFPM2: Tetralogy of Fallot (ORPHA:3303, frequent)
- ZNF142: neurodevelopmental disorder with impaired speech and hyperkinetic movements (OMIM:618425, 4/7)

Further genes annotated to more specific terms (20):
THUMPD1, KCNJ2, DPH1, AGO2, SCARF2, IL6ST, SCYL2, ALG14, SCN4A, DPH2, ARCN1, KIF15, KCNJ5, SOX6, COL25A1, ERGIC1, RNU4-2, ATP6V0A2, PRIM1, EXTL3

Identifier: HP:0000268
Synonyms: Long, narrow head; Tall and narrow skull
Parent terms: is a Abnormal calvaria morphology
Child terms with annotated genes: Scaphocephaly (41)
